Organism: Homo sapiens
Source: ChEA3, ENCODE ChIP-seq library
Content: genes bound by the factor in one ENCODE ChIP-seq experiment

Putative targets (726):
TRPV3, NUP153, ZBTB4, RWDD2B, ATP2C1, H2BC3, POLR1H, SNORD58B, BIRC3, HTRA2, NFIC, RAB4B, GPR55, CFLAR-AS1, TMSB4X, GNL3, TXN, RNF121, TRIM13, DTX4, NCALD, SNORD77, MIR3190, DNAJB2, IL13,
H4C5, SPN, RPL31, IVL, FSTL3, RNF213, PBX2, SYS1-DBNDD2, UBE2Z, BTBD19, MIR4519, CBY2, SGO1, MIR4426, DNAJC18, ST8SIA4, SNN, GCSAM, DUSP2, HAX1, PSMC3IP, CHMP7, EPB41L2, PMAIP1, PRMT1,
FAM151A, H3C4, CGAS, DZIP3, PIK3CA, SLC25A12, ASB2, MDM2, ZC3H12C, IRF2, MIR365A, CD79A, SLC2A5, MITD1, SNX20, MED22, ANP32E, RELB, H4C3, UQCRC2, MIR21, MIR4434, ZNF561, COG4, GPX4,
TTF2, SMG7-AS1, MIR1538, SNORD31, RNU11, GAS2, POGLUT1, GABPB1, MIR4505, BHLHE40, BMP2K, TLR1, SOAT1, CAMK2G, RAET1K, EPHX2, PIGV, CNOT1, PBRM1, COMMD3, DUSP10, SNORD78, KCNN3, SNORD36A, STX11,
MIR1204, VTRNA2-1, FCHSD2, MIR3613, EMX1, NBPF10, SNORA50C, ZNF83, CDCA3, ABCC3, ATP6V1E2, SENP1, LRP6, EIF5A, IL7, CARD8, RBMS3, NCF2, NFKBID, MRPL1, CYLD, CD226, LAT2, DDX39B, KCNA3,
NFKB2, LHX2, MYH9, H2AC11, UVRAG, RPS6, SPHK2, PHF21A, MALAT1, RAB12, SMG7, PHF20, COX7B, MFSD2A, HMSD, SLC3A2, TLCD1, H3C10, CD74, ALCAM, MIR3184, SH2B3, RFFL, CCDC28B, LCP1,
SIRT2, MAP1LC3B2, PLA2G6, H2AC16, TICAM1, GPBP1, MCOLN2, IER5, GCNT1, PILRA, RPL41, SNHG8, APLF, H2BC10, TYW3, NSRP1, PBLD, ZPBP2, PARP15, ZFAS1, REL, HLA-DQA1, PIK3CD, LMAN1, RPS27A,
ABCC4, PRR7, MIR492, FUT4, PAN2, HSBP1L1, IZUMO4, MDM4, TMEM156, ELK4, NFKBIB, RPL11, TRAPPC10, CRYZ, TRIP4, SNHG3, CBLN3, CCDC107, VCAM1, ATAD2B, SRGN, C20orf204, H4C11, TTI2, FSCN1,
SEC11C, PFKM, SS18, SNORD22, IER3, FBXO48, CXCR5, MIR4645, SNORD104, STAT1, MIR1343, MYO1G, UBL7, MEOX1, MIA-RAB4B, NEDD9, USP18, RCBTB2, S1PR1, B3GNT7, ARHGAP17, WDR74, CYTIP, CAPZA1, RPL35A,
CD53, CHRNA6, ST7-AS1, MARF1, SCARF1, RND1, POLDIP3, CLEC2D, RPL17, GDPD5, NRON, CLEC7A, SLAMF7, JUNB, PARP8, ZMIZ2, ACSL1, CIITA, H2BC9, EIF4A2, APOBEC3H, SNORA24, RPL4, PNRC2, KMT2E-AS1,
NMI, SSTR2, TNFRSF4, TXLNB, THOC1, PFN1, FAM110A, NFKBIZ, TSPOAP1, SYS1, CASP10, NINJ1, H2AC8, FAS-AS1, FOXK1, ZSWIM4, FABP9, NAPSB, FGF2, MIR612, MIR484, GATAD2B, BNIP1, IRF1, CTSZ,
H3C12, NYX, MIR4513, SNHG1, ORAI1, MYL12A, RPL37A, ITGB8, BATF, H2AC17, TMEM131L, PCBP1, SNRNP27, TP53, PIP5K1B, SNORD12B, BLK, LINC00852, RPRD2, SELPLG, CFLAR, CYB561, GRK3, SLC75A1, MKNK2,
BIRC2, MARCKS, NEIL2, IL27, KAZN, SDHAF1, EGOT, PPID, IFIH1, TRAF1, DENND3, SF3B1, LPXN, RNF207, AICDA, GHRL, ARHGAP31, ANKRD65, STAT5A, SNORD16, AUP1, CWF19L2, IPCEF1, CARD8-AS1, MAML2,
ASAP1, IL6ST, CIP2A, CNPY3, SYTL3, CD48, ITGB2, ARL6IP5, ZFP91-CNTF, MIR3175, IRF5, ANO5, CD70, SNX10, LCE3E, ICAM1, IL22RA2, IL17REL, SNORD2, SNTB1, EHMT1, ITGAL, ZNFX1, MIR155HG, RNU4ATAC,
LIMD2, MIR1245A, GP1BA, PRDM2, LSP1, KMT2E, MARCKSL1, GAS5, TNFRSF13B, IL23R, FBXO15, TNIP1, CUEDC1, SKIL, MIR4285, TYMS, CLINT1, CNTNAP1, CLIC2, GPN1, AP4E1, DENND4A, RUBCNL, ZFAT-AS1, HORMAD2,
NCOA1, IRF2BP2, PPP1R15B, RGS1, SF3B3, ZNF890P, PTMA, EPHA6, HIVEP2, IL32, CD69, ZBTB37, NLRP7, ACTR3, TNFSF4, TBC1D1, KDM1B, RDH10, OST4, ICAM2, CREB1, SETD5, VOPP1, SLC9A8, HSP90B1,
TNK2, IL1RN, RCC1, THG1L, OAS3, ZFP91, NFKBIA, IKBKE, H2BC17, MIR4736, MIR1260B, SPPL2A, ST7L, MIR142, ETV6, APOBEC4, SGPP2, ACKR3, SNORD12, MMD, CPNE8, FMNL3, LMO2, MRPL30, CXCR4,
MIR423, WWC1, RIOK1, RPL7, ASXL1, DSCR9, SLAMF1, MIR195, TNFSF15, TLR7, MIR146A, SNORD27, MIR4734, LY86, MCFD2, ZNF267, DDR2, HNRNPH3, GSDMB, KLF6, TP63, GALC, MAD2L1BP, RHOH, LRCH3,
ZFP36L2, KSR1, ARPC2, SMARCC2, INO80C, AFTPH, SYNGR2, MIR4493, MUC17, SNORD18A, PNISR, NRAS, MIR4462, TSPAN33, STARD10, RFX5, POLR2A, TNFRSF17, PKM, GABPB1-IT1, LINC00309, SLIRP, FAS, IL2RG, MAP4,
TICAM2, SNORA21, IKZF3, EIF2S3, G0S2, CHST7, MIRLET7I, GRIK4, CD40, TYK2, PNRC1, CCDC124, ZBTB32, SNORD58A, TAB2, RFTN1, MRPL35, ZWILCH, MIR1238, LRRFIP2, KLHL5, CBLB, LDHAL6B, FILIP1, MTHFD2,
ZFP36L1, CCR8, DENND5A, HGSNAT, EGR2, ZC3H12D, WDR11, SNORD24, ZNF563, SELL, H2BC8, SNORD44, USP49, SORL1, BCAT1, SNORD30, ZC3H10, B2M, MMP9, NBN, SAMSN1, WHAMM, SNX8, MIR3610, CCDC121,
OR7E91P, ADGRG5, GBP4, LINC00339, PVT1, ATP6V0A1, SASH3, PTGER4, CFL2, FBXO46, RAD21, JAK3, H2BC13, ENO3, BCL10, PPP1R9B, MYB, ENO4, LY96, LILRB1, MIR1245B, MIR181A2HG, TAPBPL, UPF2, HNF1B,
SLC41A2, DDX39A, IL23A, ELF1, H2BC7, RAB4B-EGLN2, PPFIBP2, EBI3, SNORD12C, SNORD74, PLPP3, TMPO, H4C8, RPL23, ATF7IP, RPL18, CAMK1D, H3C7, ABCD2, FTHL17, GHRLOS, ART3, ZBP1, NCF4, RBX1,
SUB1, TOB2, CCL3, ARID3B, NIBAN1, PHIP, IRAK3, RAD21-AS1, SMG9, PRRT3, PGLYRP4, AP3M2, CEP135, ZNF710, MIA, TDRD3, WARS2, NFAT5, DNASE1L3, H4C9, LRG1, EFHB, IL21R, FCER2, RAB39A,
MIR4799, CSF1, TIFA, TIMM21, TNFAIP3, RBM39, EVI2A, MBOAT1, ERN1, NUP210, DIPK1A, LAPTM5, HMGXB4, NFKBIE, NMT1, H2BC11, RPS7, CCNL1, DLGAP1-AS1, MACC1, ESR1, CFP, TANK, MIR623, ST7-OT4,
HIVEP1, COMMD3-BMI1, MICOS10, RAB8B, CLUHP3, DOCK10, ANO9, FFAR2, CYS1, RPL7A, RPL6, KHNYN, CIDEC, CCDC97, MAP3K5, TPMT, SNORD29, SNORD36B, EEF1A1, SNORD75, GTPBP2, SNORD25, DAPP1, PIEZO2, MIR1207,
MLLT6, H3C8, MIR3191, H2AC13, MOB3A, UBB, P2RY10, H3C3, CYB5R2, SIRPB2, GYPC, NID1, PLAC8, SNORD76, H2AC7, IKBKB, BCL2A1, ANKRD33B, TMEM69, DOC2GP, CCL5, CAGE1, ZNF292, RPL26, H2AC4,
NOD2, RAB21, MIR567, GPBP1L1, TNFRSF14, SNORD28, GORAB, IGFLR1, NDE1, GADD45B, RMRP, MAP3K8, REL-DT, PCBP1-AS1, WRAP53, SNORD26, CCR10, CD19, MIR3652, NFKB1, TNFRSF9, PLA1A, BHLHE22, AIM2, MIR155,
H3C2, ATF3, DUSP22, ELK3, PCNA-AS1, CEP192, MPDU1, ALKBH1, ZBTB21, RNU12, MSL3, H1-5, NEK8, UBALD2, EHD4, OXTR, CRYBG1, MS4A1, ACTA2, MIR17HG, PEA15, ARHGAP15, RCSD1, AGPAT3, CTSS,
MIR766

Experiment (factor, cell type, genome): RELA GM12878 HG19
